negative regulation of chloride transport
Canis lupus familiaris, Gene Ontology annotations

Any process that stops, prevents or reduces the frequency, rate or extent of chloride transport.

Identifier: GO:2001226
Parent terms: is a negative regulation of monoatomic anion transport; is a regulation of chloride transport
Regulates: negatively regulates chloride transport
Aspect: biological process
Evidence codes: IEA electronic annotation

Genes annotated directly (1):
- GABRE (gamma-aminobutyric acid type A receptor subunit epsilon): involved in, IEA
